Selenocysteine Synthesis R-HSA-2408557
Homo sapiens, Enrichr library Reactome 2022

Set type: genes taking part in a curated pathway
Resource: https://reactome.org/download-data

Genes (90):
- EEFSEC (eukaryotic elongation factor, selenocysteine-tRNA specific)
- FAU (FAU ubiquitin like and ribosomal protein S30 fusion)
- MRPL13 (mitochondrial ribosomal protein L13)
- PSTK (phosphoseryl-tRNA kinase)
- RPL10A (ribosomal protein L10a)
- RPL10L (ribosomal protein L10 like)
- RPL11 (ribosomal protein L11)
- RPL12 (ribosomal protein L12)
- RPL13A (ribosomal protein L13a)
- RPL14 (ribosomal protein L14)
- RPL15 (ribosomal protein L15)
- RPL18 (ribosomal protein L18)
- RPL18A (ribosomal protein L18a)
- RPL19 (ribosomal protein L19)
- RPL21 (ribosomal protein L21)
- RPL22 (ribosomal protein L22)
- RPL22L1 (ribosomal protein L22 like 1)
- RPL23 (ribosomal protein L23)
- RPL23A (ribosomal protein L23a)
- RPL26 (ribosomal protein L26)
- RPL26L1 (ribosomal protein L26 like 1)
- RPL27 (ribosomal protein L27)
- RPL27A (ribosomal protein L27a)
- RPL28 (ribosomal protein L28)
- RPL29 (ribosomal protein L29)
- RPL3 (ribosomal protein L3)
- RPL30 (ribosomal protein L30)
- RPL31 (ribosomal protein L31)
- RPL32 (ribosomal protein L32)
- RPL34 (ribosomal protein L34)
- RPL35 (ribosomal protein L35)
- RPL35A (ribosomal protein L35a)
- RPL36 (ribosomal protein L36)
- RPL36A (ribosomal protein L36a)
- RPL36AL (ribosomal protein L36a like)
- RPL37 (ribosomal protein L37)
- RPL37A (ribosomal protein L37a)
- RPL38 (ribosomal protein L38)
- RPL39 (ribosomal protein L39)
- RPL39L (ribosomal protein L39 like)
- RPL3L (ribosomal protein L3 like)
- RPL4 (ribosomal protein L4)
- RPL41 (ribosomal protein L41)
- RPL5 (ribosomal protein L5)
- RPL6 (ribosomal protein L6)
- RPL7 (ribosomal protein L7)
- RPL7A (ribosomal protein L7a)
- RPL8 (ribosomal protein L8)
- RPL9 (ribosomal protein L9)
- RPLP0 (ribosomal protein lateral stalk subunit P0)
- RPLP1 (ribosomal protein lateral stalk subunit P1)
- RPLP2 (ribosomal protein lateral stalk subunit P2)
- RPS10 (ribosomal protein S10)
- RPS11 (ribosomal protein S11)
- RPS12 (ribosomal protein S12)
- RPS13 (ribosomal protein S13)
- RPS14 (ribosomal protein S14)
- RPS15 (ribosomal protein S15)
- RPS15A (ribosomal protein S15a)
- RPS16 (ribosomal protein S16)
- RPS17 (ribosomal protein S17)
- RPS19 (ribosomal protein S19)
- RPS2 (ribosomal protein S2)
- RPS20 (ribosomal protein S20)
- RPS21 (ribosomal protein S21)
- RPS23 (ribosomal protein S23)
- RPS24 (ribosomal protein S24)
- RPS25 (ribosomal protein S25)
- RPS27 (ribosomal protein S27)
- RPS27A (ribosomal protein S27a)
- RPS27L (ribosomal protein S27 like)
- RPS28 (ribosomal protein S28)
- RPS29 (ribosomal protein S29)
- RPS3 (ribosomal protein S3)
- RPS3A (ribosomal protein S3A)
- RPS4X (ribosomal protein S4 X-linked)
- RPS4Y1 (ribosomal protein S4 Y-linked 1)
- RPS4Y2 (ribosomal protein S4 Y-linked 2)
- RPS5 (ribosomal protein S5)
- RPS6 (ribosomal protein S6)
- RPS7 (ribosomal protein S7)
- RPS8 (ribosomal protein S8)
- RPS9 (ribosomal protein S9)
- RPSA (ribosomal protein SA)
- RSL24D1 (ribosomal L24 domain containing 1)
- SARS1 (seryl-tRNA synthetase 1)
- SECISBP2 (SECIS binding protein 2)
- SEPHS2 (selenophosphate synthetase 2)
- SEPSECS (Sep (O-phosphoserine) tRNA:Sec (selenocysteine) tRNA synthase)
- UBA52 (ubiquitin A-52 residue ribosomal protein fusion product 1)
